Myosin heavy chains, class IX (MYO9)
Homo sapiens, HGNC gene groups

Class IX myosins are single-headed actin motors that have a conserved RhoGAP domain and an insertion in loop2 of the myosin head domain.

Identifier: HGNC group 1103
Parent terms: subgroup of Myosin heavy chains

Members (2):
- MYO9A (myosin IXA)
- MYO9B (myosin IXB)
